actin filament organization (GO:0007015)
Caenorhabditis elegans, WormEnrichr library GO Biological Process GeneRIF Predicted zscore

Set type: genes predicted for the term from their co-expression with genes already linked to it

Genes (200):
acn-1 acy-3 ajm-1 alg-1 apa-2 apl-1 asd-2 atf-2 atgp-1 B0198.3 B0353.1 B0393.5 bam-2 bicd-1 blmp-1 C01B10.11 C11E4.6 C34C12.6 cdh-1 cdh-3 cdh-5 cdh-9 cest-16 chtb-1 chts-1
clc-6 clc-8 clec-78 col-76 cor-1 crb-1 cutl-28 D2005.6 ddr-2 deb-1 dep-1 dex-1 dip-2 dlg-1 dnbp-1 dre-1 dys-1 egal-1 egl-13 egl-15 egl-19 egl-30 egl-44 emb-9 ephx-1
eps-8 exc-5 exc-7 F10G8.8 F11D5.1 F11E6.8 F14B8.5 F21C10.7 F25F8.1 F26A10.2 F30H5.3 F42C5.9 F42H10.3 F43B10.1 F47G4.4 F53B3.3 F54D1.6 fdgt-1 fhod-1 fln-2 frm-2 frm-3 frm-5.1 frm-7 ftt-2
gei-1 gei-13 gid-2 gldi-9 gly-6 gpb-1 grdn-1 hbl-1 hlb-1 hum-4 hum-6 ifa-3 igcm-1 ikb-1 inx-13 inx-5 jac-1 jmjd-3.1 jph-1 K09F5.6 K10D3.4 kin-20 kin-29 klp-3 ldb-1
let-2 lgx-1 lim-8 lin-17 lrch-1 ltd-1 madd-2 mig-10 mig-6 mtcl-1 mxt-1 nab-1 nhl-1 nhr-3 nlr-1 noah-1 noah-2 oac-46 osg-1 pat-2 pat-4 pat-9 peb-1 plx-2 prmn-1
ptp-1 ptr-25 R03H10.2 rga-2 rga-9 rgl-1 rhgf-2 rig-1 rrc-1 rsf-1 scd-1 sdpn-1 sec-16A.2 set-19 set-30 shn-1 slo-1 sma-9 snf-1 soc-2 sorb-1 spc-1 spv-1 sqt-3 sup-12
sup-37 syd-2 syg-1 syg-2 T13C2.3 T14B1.1 T19B10.5 T19C4.1 T23F2.2 T28D6.4 tag-273 tag-278 tag-343 tln-1 tmc-2 tmem-24 tns-1 tnt-3 toca-1 tsp-14 ttbk-7 ttx-1 ttyh-1 twk-11 uig-1
unc-112 unc-44 unc-52 unc-53 unc-68 unc-70 unc-73 unc-82 unc-83 vab-10 vab-19 W01C8.5 W03G11.4 W05B5.1 W05F2.4 W06F12.2 wdr-62 Y64G10A.7 Y65B4BL.1 Y75B8A.6 zag-1 ZC247.2 zfh-2 ZK287.1 zoo-1
